Disease: adermatoglyphia
Species: Danio rerio
Database: Alliance of Genome Resources disease annotations
Description: A skin disease characterized by lack of epidermal ridges on the fingers, toes, palms and soles that has material basis in heterozygous mutation in the SMARCAD1 gene on chromosome 4q22.3.
Identifier: DOID:0111357
Synonyms: absence of fingerprints; ADERM; ADG; congenital absence of fingerprints; immigration delay disease; isolated congenital adermatoglyphia
Parent terms: is a autosomal dominant disease; is a Genetic Skin Diseases
Evidence codes: IEA electronic annotation

Associated genes (2):
- smarcad1a (SNF2 related chromatin remodeling ATPase with DExD box 1a): implicated via orthology, IEA based on SMARCAD1 (Hsa)
- smarcad1b (SNF2 related chromatin remodeling ATPase with DExD box 1b): implicated via orthology, IEA based on SMARCAD1 (Hsa)
